Tead1
Mus musculus, miEAA, miRTarBase mature

microRNAs (3):
mmu-miR-3473a, mmu-miR-882, mmu-miR-185-5p
